Gene set: voltage-gated potassium channel activity
Species: Homo sapiens
Database: Harmonizome dataset GO Molecular Function Annotations
Description: Catalysis of the transmembrane transfer of a potassium ion by a voltage-gated channel. A voltage-gated channel is a channel whose open state is dependent on the voltage across the membrane in which it is embedded. (Gene Ontology, GO_0005249)
Link: http://amigo.geneontology.org/amigo/term/GO:0005249
Set type: molecular function
Association: gene-molecular function associations from curated gene annotations
Measurement: association by literature curation

Genes (85):
CNGA1 CNGA2 CNGA3 CNGA4 CNGB1 CNGB3 HCN1 HCN2 HCN3 HCN4 HTR3A KCNA1 KCNA10 KCNA2 KCNA3 KCNA4 KCNA5 KCNA6 KCNA7 KCNAB1 KCNAB2 KCNAB3 KCNB1 KCNB2 KCNC1
KCNC2 KCNC3 KCNC4 KCND1 KCND2 KCND3 KCNE1 KCNE2 KCNE3 KCNE4 KCNE5 KCNF1 KCNG1 KCNG2 KCNG3 KCNG4 KCNH1 KCNH2 KCNH3 KCNH4 KCNH5 KCNH6 KCNH7 KCNH8 KCNIP2
KCNJ1 KCNJ10 KCNJ11 KCNJ12 KCNJ13 KCNJ14 KCNJ15 KCNJ16 KCNJ2 KCNJ3 KCNJ4 KCNJ5 KCNJ6 KCNJ8 KCNJ9 KCNK1 KCNK18 KCNK2 KCNK3 KCNK6 KCNMA1 KCNQ1 KCNQ2 KCNQ3 KCNQ4
KCNQ5 KCNS1 KCNS2 KCNS3 KCNT1 KCNT2 KCNU1 KCNV1 KCNV2 REST
